# Osteoblast Function Decline in Osteoporosis

Organism: Homo sapiens
Source: Enrichr library Elsevier Pathway Collection
Set type: genes taking part in a curated pathway
Resource: http://www.transgene.ru/disease-pathways/

Genes (31):
MAP2K2, MAP2K1, IRS1, PDK2, IGF1R, MAPK3, AXIN1, GRB2, FOS, GSK3B, FRAT1, CSNK1E, RAF1, RUNX2, WNT3A, SHC1, FN1, CTNNB1, ESR1, VTN, AKT1, JUN, LRP6, ITGAV, PDPK1,
IGF1, DVL1, CAV1, ITGB3, MAPK1, SOS1
